Organism: Homo sapiens
Source: Harmonizome dataset Pathway Commons Protein-Protein Interactions
Set type: interacting protein
Association: protein-protein associations from low-throughput or high-throughput protein-protein interaction data
Measurement: association by data aggregation

Genes (28):
- CSE1L (chromosome segregation 1 like)
- YWHAH (tyrosine 3-monooxygenase/tryptophan 5-monooxygenase activation protein eta)
- HNRNPK (heterogeneous nuclear ribonucleoprotein K)
- ZNF622 (zinc finger protein 622)
- SNRPF (small nuclear ribonucleoprotein polypeptide F)
- CKB (creatine kinase B)
- EIF5 (eukaryotic translation initiation factor 5)
- CNDP2 (carnosine dipeptidase 2)
- LDHB (lactate dehydrogenase B)
- ERP44 (endoplasmic reticulum protein 44)
- ISOC1 (isochorismatase domain containing 1)
- G6PD (glucose-6-phosphate dehydrogenase)
- TGM2 (transglutaminase 2)
- YWHAQ (tyrosine 3-monooxygenase/tryptophan 5-monooxygenase activation protein theta)
- GNS (glucosamine (N-acetyl)-6-sulfatase)
- FERMT2 (FERM domain containing kindlin 2)
- GNAI3 (G protein subunit alpha i3)
- UBE2S (ubiquitin conjugating enzyme E2 S)
- NHERF1 (NHERF family PDZ scaffold protein 1)
- PAK2 (p21 (RAC1) activated kinase 2)
- PSMC3 (proteasome 26S subunit, ATPase 3)
- SCLY (selenocysteine lyase)
- YWHAG (tyrosine 3-monooxygenase/tryptophan 5-monooxygenase activation protein gamma)
- TBCB (tubulin folding cofactor B)
- NPEPPS (aminopeptidase puromycin sensitive)
- UBC (ubiquitin C)
- VCL (vinculin)
- SEM1 (SEM1 26S proteasome subunit)

Set: UBFD1
ubiquitin family domain containing 1.  (NCBI Entrez Gene Database, 56061)
Link: http://www.ncbi.nlm.nih.gov/gene/56061
